Relations of Homo sapiens FBXO10 in curated interaction databases, through Pathway Commons

FBXO10 interacts with AGER (IntAct) [PMID 28515150]; AJUBA (BioGRID) [PMID 33961781]; ANGEL1 (BioGRID) [PMID 33961781]; ANKRD39 (BioGRID) [PMID 33961781]; ARL15 (IntAct/BioGRID) [PMID 28514442, 33961781]; BLTP3B (BioGRID) [PMID 33961781]; CELSR2 (BioGRID) [PMID 33961781]; COPS5 (IntAct/BioGRID) [PMID 21145461]; CUL1 (IntAct/BioGRID) [PMID 21145461, 23319600, 29103612]; DDX39A (BioGRID) [PMID 32393512]; DNAJB3 (BioGRID) [PMID 33961781]; DNAJB5 (BioGRID) [PMID 33961781]; DPP8 (BioGRID) [PMID 33961781]; FAM219A (IntAct/BioGRID) [PMID 26186194, 28514442, 33961781]; FAT3 (BioGRID) [PMID 33961781]; GPS1 (BioGRID) [PMID 33961781]; HECTD1 (BioGRID) [PMID 33961781]; HSP90AA1 (BioGRID) [PMID 22939624]; HSP90AB1 (IntAct) [PMID 22939624]; KCNE3 (BioGRID) [PMID 33961781]; KDM5C (BioGRID) [PMID 33961781]; KIAA0232 (BioGRID) [PMID 33961781]; LARP4 (BioGRID) [PMID 33961781]; LIMD1 (BioGRID) [PMID 33961781]; MTFR1L (BioGRID) [PMID 33961781].
FBXO10 interacts with NECTIN4 (IntAct/BioGRID) [PMID 26186194, 28514442, 33961781]; PASK (BioGRID) [PMID 33961781]; PDE6D (IntAct/BioGRID) [PMID 30257685, 33961781]; PIPSL (BioGRID) [PMID 33961781]; PJA1 (BioGRID) [PMID 33961781]; POU2AF2 (BioGRID) [PMID 33961781]; PPP4R1L (BioGRID) [PMID 33961781]; PRPS2 (BioGRID) [PMID 33961781]; PRRG1 (BioGRID) [PMID 33961781]; PSME1 (BioGRID) [PMID 33961781]; RNF123 (BioGRID) [PMID 29676528]; RUVBL1 (BioGRID) [PMID 33961781]; SKP1 (IntAct/BioGRID) [PMID 27705803, 33961781]; STUB1 (BioGRID) [PMID 33961781]; SYCE1 (BioGRID) [PMID 33961781]; TPCN2 (IntAct/BioGRID) [PMID 28514442, 33961781]; TRIP6 (BioGRID) [PMID 33961781]; TSC22D3 (BioGRID) [PMID 33961781]; TTC9C (BioGRID) [PMID 33961781]; ZNF496 (BioGRID) [PMID 33961781]; ZYX (BioGRID) [PMID 33961781].
FBXO10 is in a complex with CUL1 (IntAct/CORUM) [PMID 14681455, 15520277, 23431138, 28515150, 34244497, 34445249]; RBX1 (IntAct) [PMID 14681455, 15520277, 28515150, 34244497, 34445249]; SKP1 (IntAct/CORUM) [PMID 14681455, 15520277, 23431138, 28515150, 34244497, 34445249].